neurodevelopmental disorder with microcephaly, epilepsy, and brain atrophy
Homo sapiens, Alliance of Genome Resources disease annotations

An autosomal recessive intellectual developmental disorder characterized by global developmental delay, severe intellectual disability with poor or absent speech and autistic stereotypic behaviors, microcephaly, early-onset generalized seizures, and hypotonia that has material basis in homozygous mutation in the TRAPPC6B gene on chromosome 14q21.

Identifier: DOID:0060934
Synonyms: NEDMEBA; TRAPPC6B-RELATED CONDITION; TRAPPC6B-RELATED NEURODEVELOPMENTAL DISORDER
Parent terms: is a autosomal recessive intellectual developmental disorder
Evidence codes: IAGP association of genotype and phenotype; IEA electronic annotation

Associated genes (2):
- TRAPPC6A (trafficking protein particle complex subunit 6A): implicated via orthology, IEA based on Trs33 (Dme)
- TRAPPC6B (trafficking protein particle complex subunit 6B): implicated via orthology, IEA based on Trs33 (Dme) | implicated, IAGP
